Gene set: Sox11
Species: Mus musculus (genes given as human orthologs)
Database: Harmonizome dataset JASPAR Predicted Mouse Transcription Factor Targets 2025
Description: SRY (sex determining region Y)-box 11. This intronless gene encodes a member of the SOX (SRY-related HMG-box) family of transcription factors involved in the regulation of embryonic development and in the determination of the cell fate. The encoded protein may act as a transcriptional regulator after forming a protein complex with other proteins. The protein may function in the developing nervous system and play a role in tumorigenesis. [provided by RefSeq, Jul 2008] (NCBI Entrez Gene Database, 6664)
Link: https://ncbi.nlm.nih.gov/gene/20666
Set type: transcription factor
Association: target gene-transcription factor associations predicted using known transcription factor binding site motifs
Measurement: association by computational motif search

Genes (2500):
SPIN2B, PRAMEF7, SYCP3, VN1R5, ZNF34, DEFA6, OR8K3, OR4C15, OR5P2, TFF2, KRTAP4-5, FAM9B, OR5B3, SERPINB9, SERPINA3, CLDN34, EIF1AY, CHIA, OR4A16, FBXW12, GZMB, PRL, OR10A3, OR8G5, ALYREF,
SPTA1, PLA2G15, RBMY1D, CEP250, OPCML, ZNF429, COL28A1, OR4X2, MRLN, VWF, GBP6, AADACL4, IFNA7, SSX4B, RHCE, MRGPRX1, METTL27, H2AL3, KHDC1L, GPATCH11, CSTA, TAS2R14, OR2AG2, HEATR5B, SULT2A1,
SRSF5, KLRC1, SLCO1A2, SMCO1, FPR2, TMBIM4, SNUPN, TRIM38, OR10AG1, TTLL9, TRIM5, OR4B1, MAGEA10, L1TD1, PRSS2, KLK1, CLN8, PPP1R2B, CD300LF, BAAT, SLC22A9, IL21R, PRR23B, EPHX1, HAO1,
SPOP, OR14C36, RNASE3, ZNF233, FBLN2, THY1, PCDHB5, OR6C6, SMOX, SLC48A1, TMPPE, GLB1, MUC17, RDH16, MSANTD5, SOX6, OR2T5, ELOVL3, OR5AN1, ODF2, WDR24, ZNF845, OR2C1, TAS2R10, SPATA31F1,
OR7G1, OCRL, OAS1, DSCAM, UQCC5, EDARADD, CDC42EP1, CCL21, H2BW1, SHH, CALN1, CLEC2D, OR5T2, HSD3B1, CES1, ACOT1, PLSCR1, DNMT3B, ACAD10, ZNF892, NHSL2, GULP1, H4C15, OR6C70, DENND4C,
OR10G3, C3AR1, OR10Q1, SPAM1, DSG1, KIR2DL4, CD209, OR7E24, ZNF780A, SOAT1, TCAP, LOC107987479, RNASEH1, DUSP21, TRIM43B, RHBDD2, CDH19, PRPF38A, LMAN1, FLII, OPRL1, VPREB3, CDCA7, ST8SIA4, ANG,
LZTS1, NUBP2, KRTAP10-11, HAVCR1, FZR1, CLEC4C, IST1, IFNK, DHX34, AADACL3, ABCA6, OR8D1, DEGS1, ISL2, VASH1, SLC25A15, AGMAT, OR10G9, IKBKB, SLFN12L, APOL3, H2AB2, NLRP4, OR5D18, KCNH8,
RNF7, RIMBP3C, SERPINB6, OR2H1, POTEA, FCMR, OR10AD1, BCL2A1, KLRB1, C1QTNF5, PZP, PCDHB4, OR14A2, HOXC6, GPRC6A, SLC22A16, MYOM3, CLTRN, OR8H3, KRTAP13-3, CYP4F2, SERPINB3, GBP4, ALDH1A1, BBS5,
KRTAP4-3, OR1N1, RIMBP2, AKR1B10, H2BC13, DTWD2, FBXO3, CSRP1, RMC1, CIROZ, REG1B, UGT1A6, RNASEH2C, RPL28, SFTA2, CYP4F12, SLC51A, CD1D, OBP2B, SIRPB1, SERPINA1, LILRB5, NME7, SPAG6, CCDC81,
GBP2, GMNN, RPS15, NANOS2, SH3BP2, KLK15, MMUT, MAGEB6, COL1A2, POLR1F, SELENOP, OR51F1, OGN, OR5AL1, SLC38A1, MRPS35, OR5T3, MS4A6A, CYP2A7, RTL8C, SLC45A1, TAS2R13, FGFR4, SRSF10, LYST,
CYP3A5, SLC13A1, CES2, OR6N2, VN1R4, DCX, OR4C46, CAND2, TNFRSF10D, TEKT1, CCDC70, ZNHIT3, FAIM, SPRR3, QRFPR, OR5L1, DUSP10, WDR64, STX18, GGT6, RAB38, MAGOHB, USP7, RPS6KA5, LY6S,
UGT3A2, NSD3, WDR62, OR2AJ1, CDH17, C1R, CELF2, KCNJ15, SPNS1, SEMG2, EIF4A3, DDX59-AS1, PLPPR3, CST3, CCDC93, PCDHA10, G6PC3, DLX3, ZFP42, COPS3, OR7A17, ZSCAN18, HYCC1, MPEG1, AOC1,
OR4C45, GSDMA, MAGEB2, SPATA31G1, PCDHGA9, ERFE, OR6B3, EIF3J, GATAD1, NLRP1, PNKD, MAGEC3, UGT1A7, SOAT2, FMO4, PEF1, CD79A, C1D, SDHC, GAL3ST3, THSD4, KIF24, EIF4E3, PAPPA, DHRS7B,
NUTF2, PCNT, CNTLN, DHTKD1, CAV1, FKBP6, TAF1A, TTC1, OR10G6, OR52J3, ADH1B, ARHGEF38, CD59, MED4, OR3A1, MYADM, PRKCG, SPMIP8, PNLDC1, MIURF, NDNF, ADAM2, EBF2, TCEAL6, PIGK,
TNFSF9, FBXO47, CD300C, ERVFRD-1, OR6C76, TFPI2, PMEPA1, P2RX7, DALRD3, PYGL, FYN, ORM2, ZNF724, TCL1B, NAT8, OR5AC2, GLRA2, ZNF800, HOMEZ, PPP1R37, OR8B3, NUP54, SLC60A2, PCDHB7, ZNF8,
ADCK5, GALP, PRKCSH, PCDHB15, MPZ, BMP3, OR5H15, HYAL3, ACTMAP, FABP9, TTC14, GIMAP5, TAS2R46, APH1B, CFTR, S100A9, CCNB3, ANTXRL, POLN, PPY, ISCA1, TIRAP, GMPS, IL1RAPL2, OR10A2,
AKAP14, UBOX5, FASTKD5, THOC5, NNT, VSTM4, GRID2IP, PIF1, PRSS21, C6orf89, CFAP206, NRAS, KMO, LOC112694756, NANOS3, FGF13, SMIM10L2B, PBLD, FOXI3, ITGAV, STAG2, SYTL2, OR10X1, BUB1B, OR51V1,
PDZD2, TIGD3, FUNDC2, AP1M1, PCYT1A, LNX1, RAPSN, LRRC25, ANKRD23, ANKRD35, SENP6, PPIL2, MCOLN2, TEX38, RIPOR3, PPP6R2, PHB1, ZBTB7A, MCL1, DYNLT1, WDR18, VAX1, SERPINB1, ATP6AP1, AMBRA1,
CENPQ, OGFR, SCPEP1, UCMA, MYL6B, RNASE10, TAS2R40, AP1G2, CCDC200, ARL14EP, CTSE, RPTOR, ACSBG2, ZNF652, MRPS2, ZP3, LRRC66, SBNO2, MTFR1, SYNGR1, PTPN3, OR4F17, AKAP9, FNBP1L, SLC6A20,
PCDHA4, COX20, CEP135, SPATA21, PLEKHS1, DOK5, SLCO1B1, OR52D1, OR4C16, OR5D3, LMTK3, C1QTNF9B, FNBP4, OTUD6A, IFIT1B, ZC2HC1A, ZFPM1, SLC22A13, MLLT10, PCDHGB5, USH2A, OR52N2, DACH1, HBA2, ITK,
VNN1, ZNF202, FBF1, NCAPG, OR4S2, AGXT, PHC1, OR13C8, COQ8B, ACKR1, GRAMD4, TMEM140, OR4C6, ECI2, DNAAF6, AP3M2, PRDM14, COPA, TOM1L2, PCDHA9, DDX18, MED12, NMNAT2, RASL12, KCNK10,
PMEL, SF3B5, PORCN, TMEM233, CD200R1, CDC5L, CLEC18C, KMT5B, BPNT1, DPYD, DHRS2, KPNA1, MTERF2, MMP1, SLITRK1, CMBL, ANKRD37, AMN1, RBM4, SERPINB5, ACTR5, OR1A2, VSIG1, IDS, RAD51,
OR5I1, FKBP7, PDCL, ZC3H10, KRTAP8-1, SARM1, SLC24A5, OR5W2, TMEM139, OR6C1, DACT1, ZFP30, TMEM177, YJU2, SPATA17, CTNNA2, THSD8, DYNC2I2, CLDN20, ATOH7, FNDC7, PRDX5, FGF14, FIGN, TMEM45A,
NDFIP2, EAPP, TECRL, TSR3, GNPTG, SLC35A5, ATG3, NUDT2, PHLPP1, JHY, MAP2K5-DT, TIGD2, OR2W3, HAUS3, MNDA, PLXNB3, TMPRSS7, OR7G2, CREB3L3, PHF11, TJP2, DPPA4, PCDHB9, KLK6, ASPM,
LRRIQ4, CHORDC1, PYROXD1, IPO7, STK24, ATG4A, NLRP9, OR4E1, GPR156, RGS3, PATE3, XRCC3, MIGA2, LPIN2, ATG14, TMEM92, TNP1, CCPG1, PIERCE2, LGALSL, MRPL1, PBDC1, RBM7, ESPL1, OR52N5,
RAMAC, ZBTB12, KRTAP3-3, MTMR9, ODF2L, HLF, PLA2G2A, TM4SF19, DSTYK, HNRNPF, NASP, PNO1, UPRT, ARAF, ALDH4A1, PCDHGB7, FAM151B, DHRS7, DNTTIP2, OR2W1, ATP8A2, PARP6, FRAT1, OR13A1, OBI1,
MAGEB18, CADPS2, SLC39A3, GALNT11, EYA3, SPATA46, ARID5B, LINC02560, DCAF17, FRMD4A, IDH3A, SIRT1, PLS3, PCDHGA10, MMGT1, CFAP44, DHX36, OR10H2, ARSJ, OR5P3, OR2A14, CCNI, GPX2, SLC6A4, SMPDL3A,
E2F2, VIT, ZNF566, PLPP7, AKAP4, OR9I1, PCDHA8, MRPL23, CXXC1, SAA4, NOX1, NFATC4, ALPP, SND1, RGS18, IL11RA, KLHL4, PPP2CB, NFIB, ABCA1, OR8G3, OR5D14, OR2AK2, SPATA18, MYMK,
PAOX, INS, ATAD3A, OR8U3, ARHGEF26, ZNF77, IVD, GPA33, ACP4, OR5M9, GNPDA1, YES1, CXCR2, MARCKS, ALOX5AP, BLMH, ADAMTS4, TIMM17B, SERPINA7, PCDHGC3, PECAM1, DNAH3, MYH10, OMD, TTC5,
CPAMD8, MYO1A, CLEC4A, IL13RA1, RPL35, MED15, RNF128, OR2V2, RNF24, CASP6, ZNF519, ERCC5, MRPS18A, OR8A1, KERA, FABP12, KCTD5, TSPAN15, ARLN, APBB1IP, CIB3, TUBB, SEMA6A, MORC2, MRPL13,
SUPT20HL2, OR5A1, OR4D11, BNIP3, PKN1, MILR1, FAM50B, PRPF18, ARFIP1, PHLDB2, CCDC60, DMD, GSX1, ANKRD55, GIMAP1, CHAMP1, CXADR, MORN4, RAET1E, ATG2A, GML, ZFYVE28, CFAP99, STRADA, PATE4,
CPLX1, PPDPF, GPR101, RDM1, SRPRA, ZNF691, NDRG4, TBX19, ERLIN2, TEX47, CIMAP1A, ATP5PD, C4A, KDM1A, PRR5L, PXDN, DYNC2LI1, KCNH7, ANKRD13B, PGAP1, TMEM207, OR2T7, FLYWCH1, RIPK4, PYM1,
PINX1, FAM177A1, LRRC61, TMEM63A, N4BP2, PTPRC, RNF39, TAF9, RBMS2, ERICH2, C1QTNF1, KPNA2, CAPZA2, RC3H1, OCM, THOC2, KLHL36, NFU1, RNF103, CDHR3, KBTBD4, NDUFS3, NEMF, MED21, MLC1,
ANTXR2, CST9L, SFT2D2, PAX4, PDZD9, NSG2, SSUH2, AGTR2, MGAM2, ALG13, PMFBP1, TUBGCP5, CBR1, MAPRE2, GNAI1, RBP7, CLASP1, SESN1, CEP57L1, ERBB4, NKX2-3, MAPRE3, CD36, GP2, OR2A4,
KLF8, SELL, DSTN, MGST1, UNC93A, EML2, OR51B6, CT45A10, FZD6, ARMH2, NDUFS5, SLC16A8, GABRG2, SRPK2, CCDC192, EPYC, PPM1A, LGALS14, IL18BP, CYP21A2, RRP9, OR5C1, DYNC2I1, TPTE, COQ4,
SPAG4, BCL7B, ZNF511, SMIM10L1, ST7L, RANBP10, GTF2F1, FGFR2, RPLP1, H2AC4, ANGEL1, ZNF219, ERICH5, ZNF397, CYLC1, RBM15, ZNF775, COMMD3, FIBP, EPC1, TMEM145, DYNLRB1, RIOX2, GPR119, PLA2G4E,
LIMD1, SPRED2, MYH1, ZZZ3, CTC1, GIPR, KIF5A, RHPN1, TRPM4, PIKFYVE, WDR70, SLC37A4, ACTC1, APPBP2, HSPB1, MUC3B, OR10S1, ERBIN, KRT9, SELENOK, RPL27, FSD1L, HSPE1, LCE7A, MICA,
OR7D4, SFTPA2, COX7B2, TAC4, SRP19, TRAF3IP2, GPR26, GSTM1, SOX5, TRIP12, HINT1, AGL, BPIFB1, SNAPC4, RAI2, DMTF1, PPEF1, AGPS, HROB, SLC30A3, POT1, FLYWCH2, ZNF282, ERN1, PUS7L,
SLC61A1, OR2A1, ADGRG6, THEMIS2, WNT8A, UPK3B, SPDYE21, NDEL1, KASH5, GLRX, ROBO4, RRS1, SWT1, TNFAIP8L2-SCNM1, LYSMD1, HIKESHI, POLR3E, BTN3A3, ASCC1, ANAPC16, OIT3, ELK4, MAP7D2, TEX13D, FAM240B,
MRPL10, LRRC46, ITPR3, SENP2, PNPLA1, CPA1, ESR1, DYSF, BCORL1, CDC25C, RSPH4A, SEMA6D, SCAMP2, SEPTIN6, SLC12A8, DNMT1, CAGE1, RIOK1, CYP4F8, XIAP, NFKBIZ, ANAPC5, ZNF212, SEBOX, DLX1,
PEX19, L3MBTL2, EVI5, CTCFL, CNNM2, EMG1, ZYG11B, LDHC, CALCOCO1, RNF26, ZFP2, IFT74, PDE4C, PDHX, EEF1E1, OR11H7, OCEL1, STOX1, PTP4A1, KLHL24, METTL8, LDLR, TAL1, NANOS1, OR1S2,
SLF2, ALKBH5, CNIH4, ZNF827, ASB13, CKS2, SLC13A4, ZNHIT6, ANXA2, VWA5B2, NUCB2, LIPT1, TRPC7, MYH14, SPINK9, MTHFD2, PABPN1, DNM1L, TMEM232, GDPD4, RPTN, H2AC21, PRRC2A, SSBP1, PRPSAP2,
OLFM3, GLRB, DACT3, SLC16A4, BTNL2, MBD4, RCBTB1, DNAJB13, GLIPR1L2, ZNF558, MBD3L1, ZIK1, GLT8D1, TCIM, OR52A5, GDF2, CMTM3, OR4C11, DNAJC5, FHL2, ZIC3, ZNF358, HOXD11, CNOT6L, TSPAN11,
TLN2, OR5V1, DEFB105B, FBXL5, RSU1, TMEFF2, CEP76, PSMA1, GTF2IRD2B, LRIG3, LIME1, BANF2, TMEM123, SHF, NOM1, SH3RF2, CAPRIN1, IGFBP2, OR9K2, ZKSCAN4, FUBP1, DNAJB4, VTA1, CREG1, FAM170B,
DPEP2, TRIM15, CCN2, CRYBA2, SELENBP1, DDB1, FAM156A, PHKA2, CHRNB3, CA3, SLC5A7, LIPM, ATG13, LCAT, DMKN, STAM2, SDC4, OR51I2, ZNF292, TACR1, APRT, OR5K4, CARM1, RSRP1, GRIK5,
TMEM182, GLYR1, AGXT2, SPAST, CNGB3, STYX, PHF20, RGS22, PEMT, MAPK1IP1L, PQBP1, ZNF449, PTCH2, MTERF1, OR6B1, OSCAR, LRRC8A, PHYHD1, CCDC120, MTM1, SLC15A5, SH2D1A, PPP3R2, TPGS1, MSLN,
GABPB1, MFAP5, OR5B12, CXCL3, ATXN3, NDUFAF4, SDC1, BUB1B-PAK6, IRAG1, PMM2, TMEM186, EBAG9, PELI1, PTPRA, GJA10, GADL1, AGA, SLC37A1, ZNF239, ILF2, HDAC9, PDZRN4, SNRPA, GNAT3, MYCBP2,
ZNF121, TMPRSS11A, ZC3H6, RAB10, ZCCHC4, SLPI, UGT2A2, TRIM6-TRIM34, CTTNBP2, POLRMT, CLK4, ZNF865, USP44, NREP, OR8D2, CA5B, PROSER3, TRIM7, MAP3K13, SCUBE2, AANAT, GLYAT, OR9Q1, GMPR2, MAFF,
CHRM2, ALDH3A1, KCTD17, OR12D3, MPHOSPH9, MTRFR, CLMP, MOGAT2, REPS2, FCAMR, WWTR1, TBC1D32, SACS, ATP1A4, LRRC55, TOP1, BHMT, TRAPPC1, CNTROB, KBTBD12, COTL1, GATA4, LLGL1, RUSC1, TEDDM1,
THNSL2, LTK, PDIA6, PDIA3, CATSPER2, GRID2, MPP3, GP6, TFF1, ISCU, SART3, CCR1, KRTAP5-11, HOXC10, TMEM242, MTPAP, TKT, THRAP3, MMACHC, PLEKHG1, ETFB, ST6GAL2, ALPK3, OR4F29, KRTAP5-2,
PIN4, INTU, PMPCB, SPHKAP, EPHX4, ATXN2, NLRP10, GCC1, USP24, CS, CHRNA2, KCTD2, UBE2V2, CD207, DEAF1, RRH, IRAK1BP1, TFEB, ATP6V1G3, PALM, TAL2, GUCY2F, AKAP11, APOBEC4, POLR1B,
RFTN2, EIF2B3, COL5A2, OR1D2, CIMIP7, FAM186A, ITIH3, POU3F3, ZNF266, ZFP14, CCDC42, IDO1, SLC35E2B, COL6A3, OR56A4, CCL8, ARL10, TXNIP, TEX26, SSR3, SFMBT2, ARF5, ACCS, SERPINA2, SLC25A34,
MRPS5, ZNF2, RIGI, KATNAL1, C1QTNF2, CIDEB, CTAG1B, PIGM, ADAM18, GCM2, CPA4, NLRP14, OLA1, RPGRIP1, MEF2C, DECR2, PCDHGA8, SF3A3, NUP62CL, PLCXD3, TM7SF3, LGALS12, ZFP36, KNL1, GFY,
CCDC38, HECTD3, CEP162, SLC7A11, NDUFB10, SLC35A3, KCTD1, MIS18BP1, CRISP2, MAP2K2, TCEAL8, SERINC1, STMND1, GPRIN2, RSPH14, SPATA4, MMP12, RBPJ, SLC44A2, DYNLT2B, APH1A, ABCF3, PAQR3, EHF, PDSS1,
SLC7A13, PCSK2, ZDHHC14, RASL11A, SMIM31, ITCH, LCN6, SPATS2, UBAP2L, RNF138, PRDX2, RNF17, RBM8A, NCSTN, DRC3, UBTFL1, MRPS34, PIR, UPP1, SPINK13, SEPHS1, PIGR, OR2AT4, UFD1, RPL29,
TMEM248, RDH13, TGM3, GABRR2, ZCCHC12, PGAM4, IGFBP5, HIGD2A, NOP16, SMIM35, CHCHD6, GMPR, DEFB132, KCNAB1, PRRG4, RRM1, TTC23, BBS2, GPR171, GLI2, NHLH2, CAPZA1, TENM2, SAXO1, ANO10,
ZDHHC9, PCDHGA1, LEKR1, SMCO4, FBXL8, CLSPN, SLC18A2, UBL4B, FAM199X, GPR162, MRS2, OGT, SLC25A31, MED26, MOGAT1, TFAP2D, CASP3, PLCH1, GLIPR1L1, TNFSF8, LCN12, GNB1L, HNRNPC, POLK, IRF4,
CELA3A, B3GNT7, IDI2, IL1RAP, CCDC188, CLEC4F, ACTA2, RSPO3, LITAFD, CRYBB2, SELENOO, OR2V1, DSPP, TTF2, MBIP, ACER3, HKDC1, SERPINA5, ZNF426, PRR14L, IL18, BCO2, RIPK2, SPSB3, SLC7A8,
CD37, LSM4, CDH4, IWS1, ERICH3, TMEM178A, ERCC6, SLC29A3, TIMMDC1, NDUFAB1, ZNF354C, ABCC5, MEGF10, SIAH1, CYP2J2, CPVL, OXNAD1, OR4K15, ACADS, CTSO, TTK, AGR2, KLHL13, IPCEF1, IL4,
ATP2B4, OR52R1, CCKBR, ARK2C, AGR3, TLR7, IDO2, FGF9, IFNL2, CYP4V2, PABIR2, PCDHB6, AHCTF1, CAND1, PCDHGA5, RDH11, TMX1, C8A, MATK, ANKRD6, TRIM13, OAZ2, ZNF428, MED27, IGFBP1,
SAP30BP, RECQL5, TSLP, RAB1A, CCDC77, KDM5A, CASD1, CLDN10, GNAT2, RIMOC1, RNGTT, OR6F1, OR13F1, ZNF148, ITGB5, UXT, F5, POSTN, CDK2AP1, CBX2, RNF122, NFIA, TUB, AGER, TECTA,
CHMP1B, VPS72, CCDC117, CRYGB, TREX2, ANKDD1B, FAM131C, KAT6B, PAPSS2, POLR1A, TUBB3, WDR36, DRC11L, METTL1, ADGRL4, UGT2A1, LANCL2, ZNF25, ARMCX5, GPRASP1, CREB3L2, PGLYRP2, FKBP15, CARD6, EMID1,
FBN2, EIF1, CD80, CROCC2, COX17, RABEP2, GIMD1, CCL11, TTC32, PRKAG3, SCCPDH, ARL6IP5, KLK9, SSTR1, ST3GAL6, RNASE6, ELMOD3, RETSAT, GCNT3, LEPROT, NT5DC2, CNTRL, IRF9, HLA-DMB, SCUBE3,
TNFRSF11B, PLEKHN1, CSPG5, BTNL9, SH2D4B, CCDC97, AEN, ALX1, COL9A2, CFHR1, SCYL3, PRKCD, PIERCE1, PLPBP, OR52L1, CCL27, DAAM2, UCHL3, ZFYVE21, SPAG11A, N4BP2L1, AMIGO1, OR51B4, TIAL1, SHB,
HEATR9, TMEM39A, SLIT3, OR2D3, ZNF174, FAM3B, DPF2, WASL-DT, CPSF4L, RASSF10, PRIMPOL, IFT56, NTRK3, ASZ1, NOXRED1, TLR4, CXCL17, KHDC4, MCM4, CXCR5, STPG1, KIRREL3, WNT9B, CHRNA9, CDK19,
CFB, RBM12B, FGD1, EPHA7, LRIF1, PAK1IP1, MLXIPL, RAB29, NSMCE1, AKR1D1, MSANTD4, GPM6A, ZBTB22, TAPBP, TRPM7, CREB1, STAG3, ATP5F1A, ID4, TRMT1L, ITIH1, SNX33, CNEP1R1, DNAJC12, GFPT1,
DUSP12, PKD1L1, KLK5, ABCG2, TCEA3, IRAK4, ATP6V0D1, PRRX1, PBX3, MCM10, ARPC2, KBTBD8, PNPLA5, APMAP, FAM181A, NELFA, PKD1L3, TIMCC, PKN3, TENM1, OR4L1, SPMAP1, TRIM63, TMA16, WBP1,
BTN1A1, PAX1, DRAXIN, LY6G5B, IQCK, NUSAP1, CDY2A, NEFL, PHGDH, PECR, TMEM169, FAM170A, POLR2K, ACTL6B, ARMCX4, ARL5A, NUDT16, CBX7, MAPKAP1, MPP7, NUDT21, C1RL, FAM114A1, NAALADL1, ULK4,
BCAS2, COPS2, USP32, MEOX1, TTPAL, DHX32, GTPBP3, UBR3, PCGF3, GBP5, NDUFA3, TSPAN33, DNAJC22, SLC43A2, SPATA31H1, UBE2G1, ACOT13, TDP2, AFAP1, UBA2, OR6K6, SMCO2, HDGF, OR5K3, RHOBTB1,
PDE9A, URI1, AIF1, ACTR8, OCSTAMP, HSPA5, CDON, MGMT, PSME2, MYBL1, SEPTIN10, MORC1, DIPK1C, SPINK14, REXO4, RRP1B, FAM228A, CCDC180, FBLN5, CDH23, ZNF475, HEPACAM2, VPS50, SUCLG2, RAB23,
FICD, TERF2, RAB5A, MGLL, OLFML2B, BTG4, AMPD1, TRNT1, ZBP1, PDPN, ITGAM, TJAP1, CSTF3, GNG12, ACP6, CLSTN1, CNNM4, CATSPERZ, MYO1E, TULP2, ZC3H3, MAP2K7, VSTM2B, RHOBTB2, TMEM220,
SHMT1, MOB1A, CTTN, GUSB, DDX49, OR9Q2, SMARCD2, PDE7B, TGM4, OSBPL8, BOLA1, PGPEP1L, RETN, HSF2, CNOT2, NOL8, ASAP3, KLHL26, RNF11, OR51T1, TNPO1, DGKB, PHF21B, SLC2A7, TEAD1,
CDK7, TCEA1, SPOCK3, VIPAS39, RTP4, PIGH, LRRC58, PDIA4, SPNS3, NRP2, HLA-DRB5, ABI2, ST20-MTHFS, FYCO1, BIN3, SERPINB12, OPRM1, TSPAN32, FAM171B, FLRT2, CPNE2, CD96, TNFAIP1, IFT20, GLIPR2,
PI4K2A, UBD, KLHL5, SPATA16, EPCIP, TBC1D22B, TMEM217B, OR10J5, OR52E5, TNPO2, DBN1, SLC5A9, SLC3A1, COL27A1, LRP10, RBMX, MSANTD3-TMEFF1, FCSK, M6PR, ARMC3, KHDC3L, SEMA4G, CYP7A1, SBSN, EFCC1,
MTCL3, TBC1D21, IMPA2, PSMA4, HID1, COL4A2, MS4A5, TCEAL1, SSB, PHYH, VPS11, PABPC3, NCAN, PANK2, CALCRL, NPM2, RAD51B, CP, NAMPT, PRSS56, POMGNT2, MOV10L1, GZMM, ANPEP, CCDC158,
ABCG1, NR0B2, DNASE1L3, RNASE9, TMSB4Y, KCNK7, RINL, FN3KRP, ZBTB26, ZBTB6, LPP, OR4D2, TNFRSF21, SLC10A6, CCDC106, OR52H1, ADHFE1, PGM2L1, FAM13C, KDM6B, EPGN, CLRN3, USP39, MFSD2B, CDC6,
CD226, FUZ, HMGN5, TMC6, TMC8, SAT2, KIAA1191, NMBR, AMDHD1, TMEM184C, CRB1, LPAR4, ST6GALNAC2, TMCO1, PSMA7, POLG2, CDH26, CA13, SCD, LY6L, ARMCX1, HYAL4, RNASET2, HNF4G, TELO2,
ENOX1, PCDHA5, CD53, TAAR9, TRAPPC2, KCNJ14, KLF12, PWP1, ZNF561, CASK, NR0B1, EIF4E1B, TNS3, CRABP1, EIPR1, MEI4, CFI, NAXD, FYB1, MTMR1, VARS2, SEC14L2, DEFB110, ANXA10, ETS1,
LIMK1, OPTC, ADGRG7, SIPA1L2, RORA, PPP2R3C, NDUFA9, CETN2, NSDHL, CABYR, ASCC3, CASQ2, DAAM1, CCDC136, CDH18, NDUFB2, CDC42, KISS1R, SARNP, ZDHHC13, PACRGL, AGA-DT, ASTE1, YIPF7, AIPL1,
KLHL31, OR51L1, IGDCC4, H2BC4, DEUP1, WDR59, IRX5, LITAF, ATXN7L2, PLEKHB1, PNMA8B, SMARCAD1, OSR2, ASB4, SRBD1, TRIP11, DNAJC14, ERGIC1, TMEM131L, FAM168B, SYT16, SYCP2, PPP2R2D, CPNE4, CCN4,
TLR6, FBXW9, HIF1AN, RCAN1, FER1L5, PRG2, SOWAHD, KLHL35, TOB2, TUG1, FIGNL2, BCAT2, XPC, LSM3, SLC28A2, LMNB1, RAG2, NCLN, POTEF, NT5C1B-RDH14, NDRG3, SIRT6, PTOV1, CCNT1, SPMIP11,
CFH, EZR, ZSCAN2, PAPOLB, DDX60, SH3PXD2B, CPQ, MBD3L5, CHRNG, SNRPN, SCART1, BCL11B, OR8K5, WDFY2, ACKR3, NKX2-5, SLITRK6, ANKRD44, PRKD3, CCT2, DDR1, CNOT9, ENO1, MGAM, R3HCC1,
TMEM278, MTHFSD, TMEM80, UBE3B, ECHDC2, PCDHB16, PPP4R1, CRISP3, DIDO1, KDM4C, SLC30A10, ABCC2, SPINK5, PUS7, GALNT9, SMIM11, PDE7A, ZNF692, TMEM126A, CUL4B, SRL, TOMT, FAM124B, SNX19, SCN3A,
ZBTB11, OR5AS1, LMNB2, WDR73, BLVRA, BSPH1, ABCB7, FAM222A, CCDC14, DSG4, APOBEC1, TLR1, FOXA1, METTL16, SERPIND1, TUBA1A, LEAP2, ARRB1, TTLL1, PNOC, HSD17B12, PPP1R14D, WARS2, CFAP276, SCAMP5,
OTOG, SLC5A12, CYTH2, RPL15, PSMD14, NPRL3, SCN9A, ZNF24, HSPB6, CDH12, XAF1, CCRL2, TM7SF2, CLEC1A, PIPOX, GNG11, SDHB, KCNS3, MINAR2, FAM236B, EEFSEC, RLIG1, PAX2, GPRC5C, MAT2A,
QTRT2, TMEM154, ADIPOR1, VCAM1, MYO18B, SLC25A22, COX11, STXBP4, MYB, HADH, TTC3, NHEJ1, FOXM1, RHNO1, DPPA3, S100A13, EXOC2, PBX2, PARP1, ANTXR1, MRPL38, TSPAN12, ZFYVE1, EML1, ZKSCAN7,
NEDD8, CLEC7A, CBX8, EVI5L, USP40, RBIS, PTCD1, CPSF4, HOMER1, TDRD7, OR6Y1, OR6K2, SNAPC3, WDR11, INA, RNPEP, JAKMIP3, KRTAP4-12, ZBTB38, PDLIM3, CASC3, PRNP, RBMX2, CLN5, RCC1,
POLR1D, CRYBA4, KNG1, TBC1D20, OVCH2, HAAO, CCM2L, ING4, CRACR2A, SRSF4, CLRN1, ZNF83, IHO1, RXFP2, BMPR1B, GRAMD1A, EIF2AK1, MANEA, BCL2L14, OR5K2, TRMU, CDK20, SMIM44, TADA1, NAIF1,
GUCA1ANB-GUCA1A, TMEM72, IBA57, DTNA, ACOD1, TRAT1, ADGRA3, C1QTNF6, OPN1SW, KIFC1, PDCD1, NUTM2F, EEA1, PPP1R14C, PIK3CG, OR4C12, OSGEPL1, EPSTI1, RASAL1, LSM14A, CCDC90B, MAD2L1BP, DDX19B, OR52K2, SOD2,
TXNRD3, FA2H, ZNF420, UBXN1, PGBD1, HECA, ABCB5, KCNV1, RBBP7, CACNA1E, ZBTB16, SERPINB2, S100A5, SGO2, SH2D6, PNRC1, LGALS3, LGSN, NEURL3, TPH1, ATP6V0B, CCR2, STEAP3, CFAP54, DSG3,
NUP43, TOX, SSR2, CMPK2, DEFB113, COX6A2, TMED7, PDZK1, CD160, ASPHD2, COG2, UBE2D1, SRMS, NDUFB7, ZNF778, PFN4, EAF1, SLC10A2, ETV3, CENPL, DARS2, ADAMTS18, DEFB107A, SKA3, MRPL57,
KDM2B, MEIOB, CGRRF1, KLHL9, IL22, KIF18B, SPSB2, KCNMB3, AP2S1, IGFN1, RRAGB, MYH8, THAP2, MT3, MB, ZNF627, HERC4, SLC38A3, OR5A2, RPS16, ZNF436, CCAR1, MRGPRE, DYRK3, OLFM1,
TAB1, AICDA, LRRC3C, ZMYND15, RAB43, SRSF3, FEM1C, MRPL41, TACC1, RECQL, OLIG3, CLDN2, CHRM4, ELOF1, HSD17B10, MMP27, OTOR, TRADD, RNASEH2A, CHKA, FIBIN, STRC, PAFAH1B2, ALAD, DAD1,
OST4, TCN2, GPR31, OXCT1, LYSMD3, PSMB3, SIKE1, DUSP6, SERF1A, DMAP1, APEX1, OSGEP, SLC4A2, CDK5, CRYL1, IFNGR1, CRYZL1, TMEM132A, TAF10, TPP2, LRIT3, MZB1, PCDHA13, CNTNAP4, MYC,
TEX13B, INSL6, SLC25A38, MLH3, UBE2I, SF3B2, UGT1A1, ZNF345, CRYBA1, ABTB3, OVGP1, PIK3C2B, ONECUT1, DSEL, EXO1, ADCY10, HOXC5, PRRG1, MXD3, GUCY2D, KEL, CRHR1, CDK10, ACOXL, STIMATE,
SRRM2, PNISR, SLC33A1, HAX1, ZNF879, TRABD, TMSB10, MALL, FOSL2, NELL1, OSTN, SEZ6L2, PTK6, TCAF2, ZSWIM3, FMO5, WEE1, SOSTDC1, SPRY4, ACVR2B, MAP4K2, ZNF747, GARIN1A, FSTL1, HAP1,
SLC52A3, GPR34, HLA-DRA, ATP5MJ, TSBP1, PDCL2, RCOR2, CCDC89, TGIF2LY, BAG4, LSM1, TSNAXIP1, A2M, MICAL3, DNASE2B, CFAP126, PLP2, STMN2, PRR33, EMB, SLX9, TTC16, PTRH1, MPL, TNIP1,
RBP1, LETM2, PABPC5, NUP35, SLC11A1, CDCA4, FAABTP, RSBN1L, PIWIL4, FOXN1, CMC4, BORA, MZT1, OPRD1, SIGLEC9, GOLGA3, JCAD, RETNLB, TGDS, TRUB1, AQP5, LMOD2, SCGB3A1, ASB2, BCHE,
ELAPOR2, LDHB, CCDC88C, MPP4, IL36R, TXNL4B, DHX38, ITGBL1, PEX26, ABHD12B, TOX3, MMAB, ZBTB43, LHX4, NOTCH1, FPR1, TSGA13, ITGB8, DHX15, NDUFS2, RIN2, PXMP2, TKTL1, NLRP12, SPTLC3,
CCNT2, PTRH2, IL22RA2, MTMR6, MAPT, NOPCHAP1, TTLL8, ABRACL, CALD1, SIPA1L1, GPHB5, TCHH, TAS1R3, ITIH5, TCP11X1, RHOBTB3, RB1CC1, FAM169A, XRCC6, TLR3, LAG3, TRIM22, ZFAND1, SEC11A, REP15
